Organism: Schizosaccharomyces pombe
Source: Gene Ontology annotations
Aspect: molecular function
Evidence codes: IBA biological aspect of ancestor; IEA electronic annotation; ISO sequence orthology; NAS non-traceable author statement

Genes annotated directly (8):
- oca8 (cytochrome b5): enables, ISO
- trx1 (thioredoxin Trx1): enables, NAS
- etf1: enables, IEA; IBA
- dre2 (anamorsin family protein): enables, IEA; ISO PMID:28515324
- etp1 (monooxygenase-ferredoxin fusion protein): enables, ISO
- cyc1 (cytochrome c): enables, IEA; IBA
- cyb502 (cytochrome b5): enables, ISO
- etf2: enables, IEA; IBA

Genes annotated directly: enables, IEA (5):
- cob1 (cytochrome b, Cob1 (predicted))
- cox3 (cytochrome oxidase subunit 3)
- cyt1 (cytochrome c1 Cyt1)
- sdh2 (succinate dehydrogenase iron-sulfur subunit protein)
- sdh3 (succinate dehydrogenase cytochrome B subunit)

Complexes and other annotated entities (1):
- Mitochondrial respiratory chain complex III: enables, NAS PMID:37939086

Further genes annotated to more specific terms (16):
- cir2
- cox1 (cytochrome oxidase subunit 1)
- cox12 (cytochrome c oxidase subunit VIb)
- cox13 (cytochrome c oxidase subunit VIa)
- cox2 (cytochrome oxidase subunit 2)
- cox4 (cytochrome c oxidase subunit IV)
- cox5 (cytochrome c oxidase subunit V)
- cox6 (cytochrome c oxidase subunit VI)
- cox7 (cytochrome c oxidase subunit VII Cox7)
- cox8 (cytochrome c oxidase subunit VIII)
- cox9 (cytochrome c oxidase subunit VIIa)
- qcr10 (ubiquinol-cytochrome-c reductase complex subunit Qcr10)
- qcr2 (ubiquinol-cytochrome-c reductase complex core protein Qcr2)
- qcr6 (ubiquinol-cytochrome-c reductase complex subunit 8)
- qcr7 (ubiquinol-cytochrome-c reductase complex subunit 6)
- rip1 (ubiquinol--cytochrome-c reductase catalytic subunit Rip1)

GO term: electron transfer activity
A molecular function representing the directed movement of electrons from one molecular entity to another, typically mediated by electron carriers or acceptors, resulting in the transfer of energy and/or the reduction-oxidation (redox) transformation of chemical species. This activity is fundamental to various biological processes, including cellular respiration and photosynthesis, as well as numerous enzymatic reactions involved in metabolic pathways.
Identifier: GO:0009055
Parent terms: is a molecular_function
Child terms with annotated genes: cytochrome-c oxidase activity (11); electron-transferring-flavoprotein dehydrogenase activity (1); quinol-cytochrome-c reductase activity (7)
